# purine nucleoside catabolic process (GO:0006152)

Organism: Homo sapiens
Source: miEAA, GO Annotations indirect mature

microRNAs (1):
hsa-miR-145-5p
